Organism: Mus musculus
Source: miEAA, NPInter precursor

microRNAs (2):
mmu-mir-224, mmu-mir-455

microRNA set: NONMMUG041555
